Disease: Noonan syndrome 11
Species: Homo sapiens
Database: GenCC gene-disease validity submissions
Identifier: MONDO:0032786

Genes (1):
- MRAS (muscle RAS oncogene homolog): moderate (autosomal dominant, Ambry Genetics); strong (autosomal dominant, Genomics England PanelApp) PMID:28289718 PMID:31108500; strong (autosomal dominant, Labcorp Genetics (formerly Invitae)) PMID:28289718 PMID:31108500; definitive (autosomal dominant, G2P) PMID:28289718 PMID:31108500; 1 more
